# mRNA 3'-splice site recognition

Organism: Candida albicans SC5314
Source: Gene Ontology annotations
Aspect: biological process
Evidence codes: IBA biological aspect of ancestor

Recognition of the intron 3'-splice site by components of the assembling U2- or U12-type spliceosome.

Genes annotated directly (1):
- ISY1 (Isy1p): involved in, IBA

Further genes annotated to more specific terms (1):
CR_00500C_A

Identifier: GO:0000389
Synonyms: nuclear mRNA 3'-splice site recognition
Parent terms: is a mRNA splice site recognition
Child terms with annotated genes: alignment of 3' and 5' splice sites of mRNA (1)
